GO term: mannose trimming involved in glycoprotein ERAD pathway
Species: Saccharomyces cerevisiae S288C
Database: Gene Ontology annotations
Description: The removal of one or more alpha 1,2-linked mannose residues from a mannosylated protein that occurs as part of glycoprotein ER-associated glycoprotein degradation (gpERAD).
Identifier: GO:1904382
Synonyms: protein alpha-1,2-demannosylation involved in ER-associated glycoprotein degradation; protein alpha-1,2-demannosylation involved in glycoprotein ERAD; protein alpha-1,2-demannosylation involved in glycoprotein ERAD pathway; protein alpha-1,2-demannosylation involved in gpERAD
Parent terms: is a protein deglycosylation involved in glycoprotein catabolic process; is a protein alpha-1,2-demannosylation; part of ubiquitin-dependent glycoprotein ERAD pathway
Aspect: biological process
Evidence codes: IDA direct assay; IGI genetic interaction; IMP mutant phenotype

Genes annotated directly (2):
- PDI1 (protein disulfide isomerase PDI1): involved in, IDA PMID:21700223; IGI with MNL1 PMID:21700223; IMP PMID:21700223; IDA PMID:27053108
- MNL1 (alpha-1,2-mannosidase MNL1): involved in, IMP PMID:19124653; IGI with PDI1 PMID:21700223; IDA PMID:27053108; IMP PMID:27053108
